ZNF805 (zinc finger protein 805)
Homo sapiens, ChEA3, GTEx co-expression library

Content: the 300 genes whose expression follows the factor's most closely across GTEx samples

Co-expressed genes (300):
ALG11, SPTY2D1, MED1, SRFBP1, GNL3L, KRR1, ALG10B, RNASEH1, ZNF264, TGS1, PRPF18, UTP15, ZNF84, WDR43, APOOL, YME1L1, ZNF383, RIOK2, UTP23, SLC30A6, ZCCHC4, CDV3, AP4E1, SMCR8, CEBPZ,
COA7, TSR1, ZNF778, NOP14, ABRAXAS2, PYROXD1, VRK2, GTPBP4, POLR1F, SCAF11, POMK, NANP, WDR3, NAA15, MCPH1, NUP37, ZNF79, SHQ1, FASTKD2, ANAPC1, ZNF597, CHAMP1, NUFIP1, ATF1, RIC1,
ALG10, TNPO3, IGF2R, SLC7A6OS, EIF2S1, MAK16, BYSL, NOL10, ZNF699, MTDH, YARS2, EIF3A, NOM1, SMG1P6, RSL1D1, ZNF322, ZNF155, SRSF10, URB2, ZNF619, POLR3D, MTX3, NUP153, NOC3L, HEATR1,
METTL2A, NOL11, TYW2, RECQL, MYNN, LLPH, TIPRL, VPS26C, KTI12, UTP14A, ZSCAN21, STAG1, HAUS2, GEMIN5, YTHDF3, NIFK, GNL2, TRIM56, ABCE1, ZBTB6, WAPL, TTC27, RRP15, INTS12, GART,
ZNF26, TIMM23B, DCUN1D5, CPSF2, ZSCAN20, PGBD4, TIGAR, SMG1P5, TWNK, WDR36, ALKBH1, RBM27, ZNF669, ZNF765, ZBTB2, MAVS, ZNF670-ZNF695, LACTB, SMG1P1, ZNF773, CDKAL1, ENTPD1-AS1, ASCC3, MED6, ZBTB24,
CCDC59, KBTBD4, SMNDC1, PRMT5, NIP7, BRF2, GTF3C3, ALKBH8, TRMT10C, CENPL, RPAP3, ZNF543, RPUSD2, G3BP1, ZNF526, HAT1, PCGF6, USP9X, SMG8, TRIAP1, ZNF485, GBE1, DDX6, LSM12, PLAA,
MGAT2, FBXO22, DNTTIP2, TFB2M, NCOA3, BLOC1S4, HGH1, EIF2S2, TRMT61B, SEC24A, NSMCE2, GLUD1P3, DHX29, POLR2B, MARS2, RBM15, RAMAC, PATL1, SEC23IP, PRPF4, KLHL27, NAF1, SMG1P3, ZNF654, WRN,
BLOC1S5, WDR4, GTF2H2C, SCO1, DHX33, UFSP1, DDX21, GET4, UBIAD1, EMG1, THRAP3, DHX37, TAF2, POLH, LTV1, PMM2, UCK2, RPF2, PTCD2, CWC22, RRAS2, NIPA2, TIMM8A, PARS2, TANK,
ZC3H12C, ZNF557, CENPBD1P, ZNF234, EXOC8, PNO1, LNPEP, GRWD1, UBL7-DT, SPRTN, TMEM185B, UBE3C, PDF, ZNF845, EIF3C, ZNF45, LCMT2, UTP20, PHF5A, AIRIM, EPRS1, TRMT6, OXSR1, RAD23B, POLR1B,
DCAF13, KTN1-AS1, DDX28, OGFOD1, ANKRD33B, WDR89, TMEM186, ZNF573, MSH3, UTP3, FCF1, NOP16, SERBP1, RAB3GAP2, PANX1, CYB5R5, RAD50, THAP1, MTREX, QNG1, ZNF770, NME6, PITPNA-AS1, ABCB7, TMA16,
NAA50, UBXN2A, HMGXB4, MRE11, SAAL1, CLP1, DPH5, LYSMD3, PALB2, ABRAXAS1, ERCC8, TRAPPC2B, BFAR, SLC16A1-AS1, MRPL44, MED20, PSMA1, TBK1, GABPB1, WARS2, EFTUD2, PGGT1B, YTHDF2, QTRT2, RHBDD1,
ZNF134, MRM2, BOLA2, RINT1, AIMP1, ZBTB38, RIOK1, ZNF324B, METTL15, DDX59, CRNKL1, MCMBP, XRN2, DDX19A, SERPINE3, RRS1, PRKDC, CYREN, ZNF813, TARS1, UTP25, PUS7, UTP4, SPPL2A, GTF2E1
